# M14.27 Protein synthesis

Organism: Homo sapiens
Source: BloodGen3 blood transcription modules
Method: co-expression across 16 blood transcriptome conditions

Genes (21):
ACTB, CCR2, CCZ1, CCZ1B, DNAJB6, DUSP22, G3BP2, GIT2, LOC644774, LOC732007, LTAP1, MAD2L1BP, PGAM1, PGAM4, POTEM, PSMB8, TRIM5, VCL, WBP1L, YME1L1, ZC3HAV1

Module aggregate: A25
